Organism: Candidozyma auris
Source: Gene Ontology annotations
Aspect: biological process
Evidence codes: IEA electronic annotation

Genes annotated directly: acts upstream of or within, IEA (6):
B9J08_004647, B9J08_000752, B9J08_002850, B9J08_002917, B9J08_004747, B9J08_001302

Further genes annotated to more specific terms (22):
B9J08_000704 B9J08_001173 B9J08_001192 B9J08_001346 B9J08_001349 B9J08_001693 B9J08_002059 B9J08_002072 B9J08_002224 B9J08_003368 B9J08_003426 B9J08_003645 B9J08_003876 B9J08_004234 B9J08_004306 B9J08_004585 B9J08_005059 B9J08_005368 GCN5 HSP90 RPB2 RTT109

GO term: epigenetic regulation of gene expression
A process that modulates the frequency, rate or extent of gene expression through chromatin remodeling either by modifying higher order chromatin fiber structure, nucleosomal histones, or cytosine methylation of DNA. Once established, this regulation may be maintained over many cell divisions. It can also be heritable in the absence of the instigating signal.
Identifier: GO:0040029
Synonyms: regulation of gene expression, epigenetic
Parent terms: is a chromatin remodeling; is a regulation of gene expression
Child terms with annotated genes: negative regulation of gene expression, epigenetic (22); positive regulation of gene expression, epigenetic (3)
